Regulator: Myt1 (myelin transcription factor 1)
Species: Mus musculus
Database: RegNetwork

Targets (1):
- Sin3b (transcriptional regulator, SIN3B (yeast))
